# ibotenic acid

Organism: Homo sapiens
Source: Probes & Drugs

Targets (17):
- AMPC: biochemical pActivity 5.3
- FFP: biochemical pActivity 4.1
- GRIA1 (glutamate ionotropic receptor AMPA type subunit 1): biochemical pActivity 4.12
- GRIA2 (glutamate ionotropic receptor AMPA type subunit 2): biochemical pActivity 4.12
- GRIA3 (glutamate ionotropic receptor AMPA type subunit 3): biochemical pActivity 4.12
- GRIA4 (glutamate ionotropic receptor AMPA type subunit 4): biochemical pActivity 4.12
- GRIN1 (glutamate ionotropic receptor NMDA type subunit 1): biochemical pActivity 5.0
- GRIN2A (glutamate ionotropic receptor NMDA type subunit 2A): biochemical pActivity 5.0
- GRIN2B (glutamate ionotropic receptor NMDA type subunit 2B): biochemical pActivity 5.0
- GRIN2C (glutamate ionotropic receptor NMDA type subunit 2C): biochemical pActivity 5.0
- GRIN2D (glutamate ionotropic receptor NMDA type subunit 2D): biochemical pActivity 5.0
- GRIN3A (glutamate ionotropic receptor NMDA type subunit 3A): biochemical pActivity 5.0
- GRIN3B (glutamate ionotropic receptor NMDA type subunit 3B): biochemical pActivity 5.0
- GRM1 (glutamate metabotropic receptor 1): agonist; biochemical pActivity 4.37
- GRM2 (glutamate metabotropic receptor 2): biochemical pActivity 7.05
- GRM5 (glutamate metabotropic receptor 5): agonist; biochemical pActivity 4.77
- LMNA (lamin A/C): biochemical pActivity 5.2
